Organism: Homo sapiens
Source: Probes & Drugs

Targets (4):
- FFP: biochemical pActivity 4.2
- SLC6A2 (solute carrier family 6 member 2): biochemical pActivity 6.49
- SLC6A3 (solute carrier family 6 member 3): biochemical pActivity 6.0; cellular pActivity 6.27
- SLC6A4 (solute carrier family 6 member 4): biochemical pActivity 8.78; cellular pActivity 8.92

Compound: PD091204
